Organism: Drosophila melanogaster
Source: FlyBase phenotype annotations (phenotypic class, or the anatomical structure affected)

Genes whose perturbation gives this phenotype (6):
- Pex3 (Peroxin 3): Pex3<2> PMID:24945818; Pex3<1> PMID:21826223
- CG8814 (uncharacterized protein): Acbp7<EY12940> (adult stage) PMID:39271061
- Pex19 (Peroxin 19): Pex19<ΔF7> PMID:29282281
- alphaCOP (Coat Protein (coatomer) alpha): αCOP<2750> (adult stage, increased number, somatic clone) PMID:37498742
- Pex5 (Peroxin 5): Pex5<MI06050> (larval stage) PMID:30389805
- Pex16 (Peroxin 16): Pex16<1> PMID:21826223

Phenotype: peroxisome
